Organism: Mus musculus
Source: Alliance of Genome Resources curated wild-type expression
Aspect: anatomical structure

Genes expressed here (1):
- Acta2 (actin alpha 2, smooth muscle, aorta): (TS26, immunohistochemistry) PMID:18585372

Structure: trachealis
Identifier: EMAPA:19193
Parent terms: is a trachea smooth muscle; part of trachea
